ankyloglossia
Rattus norvegicus, Alliance of Genome Resources disease annotations

A tongue disease characterized by an unusually short, thick lingual frenulum, a membrane connecting the underside of the tongue to the floor of the mouth.

Identifier: DOID:0060604
Synonyms: Ankyloglossias; partial ankyloglossia; partial ankyloglossias; tongue tie; tongue ties
Parent terms: is a tongue disease
Evidence codes: IEA electronic annotation

Associated genes (1):
- Lgr5 (leucine rich repeat containing G protein coupled receptor 5): implicated via orthology, IEA based on Lgr5 (Mmu)
